GO term: positive regulation of p38MAPK cascade
Species: Candida parapsilosis CDC317
Database: Gene Ontology annotations
Description: Any process that activates or increases the frequency, rate or extent of p38MAPK cascade.
Identifier: GO:1900745
Synonyms: activation of p38 cascade; activation of p38 MAPK cascade; positive regulation of p38 cascade; positive regulation of p38 MAPK cascade; up regulation of p38 cascade; up regulation of p38 MAPK cascade
Parent terms: is a positive regulation of MAPK cascade; is a regulation of p38MAPK cascade
Regulates: positively regulates p38MAPK cascade
Aspect: biological process
Evidence codes: IEA electronic annotation

Genes annotated directly (1):
- CHK1 (Chk1p): acts upstream of or within, IEA
